Organism: Sus scrofa
Source: Gene Ontology annotations
Aspect: biological process
Evidence codes: IEA electronic annotation; ISS sequence or structural similarity

Genes annotated directly (3):
- OCSTAMP (osteoclast stimulatory transmembrane protein): involved in, IEA
- NMBR (neuromedin B receptor): involved in, IEA; ISS
- NMB (neuromedin B): involved in, ISS

GO term: positive regulation of osteoclast proliferation
Any process that increases the rate, frequency, or extent of the multiplication or reproduction of osteoclasts, resulting in the expansion of an osteoclast cell population.
Identifier: GO:0090290
Parent terms: is a positive regulation of leukocyte proliferation; is a regulation of osteoclast proliferation
Regulates: positively regulates osteoclast proliferation
